# MP_DECREASED_SUSCEPTIBILITY_TO_BACTERIAL_INFECTION

Organism: Mus musculus
Source: MSigDB 2026.2.Mm, Mammalian Phenotype Ontology

reduced likelihood that an organism will develop ill effects from a bacterial infection or from components of or toxins produced by bacteria

Members (98):
- Antxr2 (anthrax toxin receptor 2)
- Rag2 (recombination activating gene 2)
- Ptafr (platelet-activating factor receptor)
- Entpd7 (ectonucleoside triphosphate diphosphohydrolase 7)
- Hectd3 (HECT domain E3 ubiquitin protein ligase 3)
- Ccl3 (C-C motif chemokine ligand 3)
- Il25 (interleukin 25)
- Dcn (decorin)
- Timp1 (tissue inhibitor of metalloproteinase 1)
- Lancl2 (LanC (bacterial lantibiotic synthetase component C)-like 2)
- Slc11a1 (solute carrier family 11 (proton-coupled divalent metal ion transporters), member 1)
- Vtcn1 (V-set domain containing T cell activation inhibitor 1)
- Cxcr2 (C-X-C motif chemokine receptor 2)
- Tlr4 (toll-like receptor 4)
- Adgre5 (adhesion G protein-coupled receptor E5)
- Sec1
- Usp15 (ubiquitin specific peptidase 15)
- Ebag9 (estrogen receptor-binding fragment-associated gene 9)
- Pla2g7 (phospholipase A2, group VII (platelet-activating factor acetylhydrolase, plasma))
- Siglece (sialic acid binding Ig-like lectin E)
- Cxcl16 (C-X-C motif chemokine ligand 16)
- Tnfrsf1b (tumor necrosis factor receptor superfamily, member 1b)
- Tap1 (transporter 1, ATP-binding cassette, sub-family B (MDR/TAP))
- Il15 (interleukin 15)
- Cxcl5 (C-X-C motif chemokine ligand 5)
- Tnfsf10 (tumor necrosis factor (ligand) superfamily, member 10)
- Ctsg (cathepsin G)
- Cd47 (CD47 antigen (Rh-related antigen, integrin-associated signal transducer))
- Tlr5 (toll-like receptor 5)
- Gpr108 (G protein-coupled receptor 108)
- Pglyrp2 (peptidoglycan recognition protein 2)
- Pilrb1 (paired immunoglobin-like type 2 receptor beta 1)
- Inpp1 (inositol polyphosphate-1-phosphatase)
- Otud7b (OTU domain containing 7B)
- S100a9 (S100 calcium binding protein A9 (calgranulin B))
- B2m (beta-2 microglobulin)
- Kat14 (lysine acetyltransferase 14)
- Tnf (tumor necrosis factor)
- Siglech (sialic acid binding Ig-like lectin H)
- Mmp7 (matrix metallopeptidase 7)
- Nmi (N-myc (and STAT) interactor)
- Plekha7 (pleckstrin homology domain containing A7)
- Tlr2 (toll-like receptor 2)
- Gm36723 (predicted gene, 36723)
- Mbtps1 (membrane-bound transcription factor peptidase, site 1)
- Itgb2 (integrin beta 2)
- Cd14 (CD14 antigen)
- Ifngr1 (interferon gamma receptor 1)
- Ptpn6 (protein tyrosine phosphatase, non-receptor type 6)
- Snca (synuclein, alpha)
- Arhgap15 (Rho GTPase activating protein 15)
- Siglec1 (sialic acid binding Ig-like lectin 1, sialoadhesin)
- Il18 (interleukin 18)
- Casp12 (caspase 12)
- Sulf1 (sulfatase 1)
- C4b (complement C4B)
- Ccr1 (C-C motif chemokine receptor 1)
- Coro1a (coronin, actin binding protein 1A)
- Ucp2 (uncoupling protein 2 (mitochondrial, proton carrier))
- Xcr1 (chemokine (C motif) receptor 1)
- Irf5 (interferon regulatory factor 5)
- Mmp9 (matrix metallopeptidase 9)
- Mir27a (microRNA 27a)
- Ptprz1 (protein tyrosine phosphatase receptor type Z, polypeptide 1)
- Nfkbib (nuclear factor of kappa light polypeptide gene enhancer in B cells inhibitor, beta)
- Ccr6 (C-C motif chemokine receptor 6)
- Fcmr (Fc fragment of IgM receptor)
- Ticam1 (TIR domain containing adaptor molecule 1)
- Mycl (Mycl proto-oncogene, bHLH transcription factor)
- Mif (macrophage migration inhibitory factor (glycosylation-inhibiting factor))
- Spp1 (secreted phosphoprotein 1)
- Sdc1 (syndecan 1)
- Ptpn13 (protein tyrosine phosphatase, non-receptor type 13)
- Apcs (amyloid P component, serum)
- Il27ra (interleukin 27 receptor, alpha)
- Gucy2c (guanylate cyclase 2c)
- Il13 (interleukin 13)
- Plcb2 (phospholipase C, beta 2)
- Cyld (CYLD lysine 63 deubiquitinase)
- Mmp28 (matrix metallopeptidase 28 (epilysin))
- Akr1c13 (aldo-keto reductase family 1, member C13)
- Ifnb1 (interferon beta 1, fibroblast)
- Elane (elastase, neutrophil expressed)
- Bahd1 (bromo adjacent homology domain containing 1)
- Sros1 (non-coding RNA suppressor of Stat1)
- Marchf2 (membrane associated ring-CH-type finger 2)
- Prf1 (perforin 1 (pore forming protein))
- Plekhm2 (pleckstrin homology and RUN domain containing M2)
- Icam1 (intercellular adhesion molecule 1)
- Terf2ip (telomeric repeat binding factor 2, interacting protein)
- Chit1 (chitinase 1)
- 1700016L21Rik (RIKEN cDNA 1700016L21 gene)
- Ccr7 (C-C motif chemokine receptor 7)
- Foxn1 (forkhead box N1)
- N4bp1 (NEDD4 binding protein 1)
- Il1rn (interleukin 1 receptor antagonist)
- Tnfrsf1a (tumor necrosis factor receptor superfamily, member 1a)
- Ifi35 (interferon-induced protein 35)

Exact source: MP:0002411
